Organism: Mus musculus
Source: Gene Ontology annotations
Aspect: biological process
Evidence codes: IMP mutant phenotype

Genes annotated directly (2):
- Kctd9 (potassium channel tetramerisation domain containing 9): acts upstream of or within, IMP PMID:31024568
- Tox (thymocyte selection-associated high mobility group box): involved in, IMP PMID:18195075

GO term: NK T cell lineage commitment
The process in which a pro-T cell becomes committed to becoming an NK T cell.
Identifier: GO:0002364
Synonyms: natural killer T lymphocyte lineage commitment; natural killer T-cell lineage commitment; natural killer T-lymphocyte lineage commitment; NK T lymphocyte lineage commitment; NK T-cell lineage commitment; NK T-lymphocyte lineage commitment
Parent terms: is a alpha-beta T cell lineage commitment; part of NK T cell differentiation
